positive regulation of cellular response to drug
Homo sapiens, Gene Ontology annotations

Any process that activates or increases the frequency, rate or extent of cellular response to drug.

Identifier: GO:2001040
Parent terms: is a positive regulation of cellular process; is a positive regulation of response to drug; is a regulation of cellular response to drug
Regulates: positively regulates cellular response to xenobiotic stimulus
Aspect: biological process
Evidence codes: IEA electronic annotation

Genes annotated directly (1):
- SUFU (SUFU negative regulator of hedgehog signaling): involved in, IEA
